POLR2H (Homo sapiens): relations recorded in curated interaction databases

POLR2H interacts with AR (BioGRID) [PMID 32814769]; ARSF (BioGRID) [PMID 33961781]; ASNSD1 (BioGRID) [PMID 35271311]; BAG3 (BioGRID) [PMID 23824909]; BARD1 (BioGRID) [PMID 17283126, 25436519]; BDP1 (BioGRID) [PMID 35271311]; BRCA1 (BioGRID/HPRD) [PMID 10725406, 17283126, 25436519]; BRD3 (BioGRID) [PMID 30554943]; BRD4 (BioGRID) [PMID 32416067, 33567268]; BRF1 (BioGRID) [PMID 35271311]; CCNC (BioGRID) [PMID 24981860]; CCNF (BioGRID) [PMID 36114006]; CCNH (IntAct) [PMID 33707221]; CD40 (IntAct/BioGRID) [PMID 17353931]; CDK19 (BioGRID) [PMID 24981860]; CDK7 (IntAct) [PMID 33707221]; CDK8 (BioGRID) [PMID 24981860]; CEP57 (BioGRID) [PMID 23443559]; CFTR (IntAct) [PMID 36012204]; CHUK (HPRD) [PMID 14743216]; CLEC16A (BioGRID) [PMID 36538041]; CRCP (IntAct/BioGRID) [PMID 24981860, 26344197, 33558764, 33558766, 35271311]; CSNK2A1 (BioGRID) [PMID 35271311]; CSNK2A2 (BioGRID) [PMID 35271311]; CTDP1 (DIP/BioGRID) [PMID 18562274, 35271311, 35831314].
POLR2H interacts with CTNNB1 (BioGRID) [PMID 35831314]; CUL1 (BioGRID/HPRD) [PMID 14743216, 35831314]; CUL3 (BioGRID) [PMID 35563538]; DDRGK1 (BioGRID) [PMID 32807901]; DHX15 (DIP) [PMID 18562274]; DLD (IntAct/BioGRID) [PMID 29128334]; DNAAF10 (BioGRID) [PMID 24981860, 28561026, 35271311]; DNMT3A (BioGRID) [PMID 21406692]; DNMT3B (BioGRID) [PMID 21406692]; DOT1L (BioGRID) [PMID 35850772]; EFTUD2 (BioGRID) [PMID 28515276]; EGLN3 (BioGRID) [PMID 26972000]; EIF1B (IntAct) [PMID 17353931]; ELOA (BioGRID) [PMID 16957778]; ELOF1 (BioGRID) [PMID 34108663]; EPAS1 (IntAct/BioGRID) [PMID 24981860]; ERCC2 (IntAct/DIP) [PMID 27193682, 33707221]; ERCC3 (IntAct/DIP/BioGRID) [PMID 18562274, 27193682, 33707221, 35831314]; ERCC6 (BioGRID) [PMID 31722399, 32355176]; ESR1 (IntAct/BioGRID) [PMID 16957778, 31527615]; ESR2 (BioGRID) [PMID 29509190]; FANCD2 (BioGRID) [PMID 31180492]; FBXW11 (BioGRID/HPRD) [PMID 14743216, 35831314]; FBXW7 (BioGRID) [PMID 33658012]; FOXA1 (BioGRID) [PMID 30572598].
POLR2H interacts with FOXO1 (BioGRID) [PMID 36964488]; GATA4 (BioGRID) [PMID 35182466]; GPN1 (BioGRID) [PMID 24981860]; GPN3 (BioGRID) [PMID 35271311]; GTF2A1 (IntAct/DIP) [PMID 27193682, 33707221]; GTF2A2 (IntAct/DIP) [PMID 27193682, 33707221]; GTF2B (IntAct/DIP/BioGRID) [PMID 17643375, 18562274, 27193682, 33707221, 35271311]; GTF2E1 (IntAct/DIP/BioGRID) [PMID 27193682, 33707221, 35831314]; GTF2E2 (IntAct/DIP/BioGRID) [PMID 27193682, 33707221, 35831314]; GTF2F1 (IntAct/DIP/BioGRID) [PMID 18562274, 27193682, 33707221, 35831314]; GTF2F2 (IntAct/DIP/BioGRID) [PMID 17643375, 18562274, 27193682, 33707221, 35831314]; GTF2H1 (IntAct/DIP) [PMID 18562274, 33707221]; GTF2H2 (IntAct/DIP) [PMID 27193682, 33707221]; GTF2H3 (IntAct/DIP) [PMID 27193682, 33707221]; GTF2H4 (IntAct/DIP) [PMID 27193682, 33707221]; GTF2H5 (IntAct/DIP) [PMID 27193682, 33707221]; H4C1 (BioGRID) [PMID 30804502]; H4C11 (BioGRID) [PMID 30804502]; H4C12 (BioGRID) [PMID 30804502]; H4C13 (BioGRID) [PMID 30804502]; H4C14 (BioGRID) [PMID 30804502]; H4C15 (BioGRID) [PMID 30804502]; H4C16 (BioGRID) [PMID 30804502]; H4C2 (BioGRID) [PMID 30804502]; H4C3 (BioGRID) [PMID 30804502].
POLR2H interacts with H4C4 (BioGRID) [PMID 30804502]; H4C5 (BioGRID) [PMID 30804502]; H4C6 (BioGRID) [PMID 30804502]; H4C8 (BioGRID) [PMID 30804502]; H4C9 (BioGRID) [PMID 30804502]; HMGA2 (BioGRID) [PMID 35831314]; HSD17B10 (IntAct/BioGRID) [PMID 29128334]; HTT (IntAct/BioGRID) [PMID 25959826]; IKBKB (BioGRID/HPRD) [PMID 14743216, 35831314]; IKBKE (IntAct) [PMID 17353931]; IKBKG (HPRD) [PMID 14743216]; INTS1 (DIP/BioGRID) [PMID 18562274, 20133760]; INTS10 (DIP/BioGRID) [PMID 16239144, 18562274]; INTS12 (DIP) [PMID 18562274]; INTS2 (DIP) [PMID 18562274]; INTS3 (BioGRID) [PMID 20133760, 35271311]; INTS5 (BioGRID) [PMID 20133760]; INTS6 (DIP/BioGRID) [PMID 18562274, 20133760]; INTS9 (BioGRID) [PMID 35271311]; IQGAP2 (BioGRID/HPRD) [PMID 14743216, 35831314]; JARID2 (IntAct/BioGRID) [PMID 27705803]; JUP (BioGRID) [PMID 35831314]; KPNA2 (BioGRID/HPRD) [PMID 14743216, 35271311, 35831314]; LIN28A (IntAct) [PMID 34816099]; LMO2 (BioGRID) [PMID 33961781].
POLR2H interacts with LPAR6 (HPRD) [PMID 14743216]; LRPPRC (BioGRID/HPRD) [PMID 14743216, 35831314]; LRRK2 (IntAct) [PMID 31046837]; MAF1 (BioGRID) [PMID 35271311]; MAP2K4 (BioGRID) [PMID 36736316]; MAP4K2 (BioGRID) [PMID 32640226]; MAPK6 (IntAct/BioGRID) [PMID 26972000]; MAX (BioGRID) [PMID 35831314]; MCC (HPRD) [PMID 14743216]; MED1 (BioGRID) [PMID 24981860]; MED10 (IntAct/BioGRID) [PMID 15175163, 24981860, 33707221]; MED11 (IntAct/BioGRID) [PMID 24981860, 33707221]; MED12 (BioGRID) [PMID 24981860]; MED12L (BioGRID) [PMID 24981860]; MED13 (BioGRID) [PMID 24981860]; MED13L (BioGRID) [PMID 24981860]; MED14 (IntAct/BioGRID) [PMID 24981860, 33707221]; MED15 (IntAct) [PMID 33707221]; MED16 (IntAct) [PMID 33707221]; MED17 (IntAct/DIP/BioGRID) [PMID 18562274, 24981860, 33707221]; MED18 (IntAct/BioGRID) [PMID 24981860, 33707221]; MED19 (IntAct/BioGRID) [PMID 15175163, 21729782, 24981860, 33707221]; MED20 (IntAct/BioGRID) [PMID 24981860, 33707221]; MED21 (IntAct/BioGRID) [PMID 24981860, 33707221]; MED22 (IntAct/BioGRID) [PMID 24981860, 33707221].
POLR2H interacts with MED23 (IntAct) [PMID 33707221]; MED24 (IntAct) [PMID 33707221]; MED25 (IntAct) [PMID 33707221]; MED26 (IntAct/BioGRID) [PMID 15175163, 21729782, 24981860]; MED27 (IntAct/DIP/BioGRID) [PMID 18562274, 24981860, 33707221]; MED28 (IntAct/BioGRID) [PMID 24981860, 33707221]; MED29 (IntAct/BioGRID) [PMID 15175163, 33707221]; MED30 (IntAct/BioGRID) [PMID 24981860, 33707221]; MED31 (IntAct/BioGRID) [PMID 24981860, 33707221]; MED4 (IntAct/BioGRID) [PMID 24981860, 33707221]; MED6 (IntAct/BioGRID) [PMID 24981860, 33707221]; MED7 (IntAct/BioGRID) [PMID 24981860, 33707221]; MED8 (IntAct/BioGRID) [PMID 24981860, 33707221]; MED9 (IntAct/BioGRID) [PMID 24981860, 27684187, 33707221]; MEN1 (BioGRID) [PMID 35850772]; METTL18 (BioGRID) [PMID 23349634]; MNAT1 (IntAct) [PMID 33707221]; MTIF2 (BioGRID/HPRD) [PMID 14743216, 35831314]; MYC (BioGRID) [PMID 29467282, 35013218]; MYCN (BioGRID) [PMID 35013218]; MYZAP (BioGRID) [PMID 24981860, 33961781]; NELFA (DIP/BioGRID) [PMID 18562274, 35271311]; NELFB (DIP/BioGRID) [PMID 18562274, 35271311]; NELFCD (DIP) [PMID 18562274]; NELFE (DIP) [PMID 18562274].
POLR2H interacts with NEURL4 (IntAct) [PMID 29426014]; NFKB1 (BioGRID/HPRD) [PMID 14743216, 35831314]; NFKB2 (BioGRID/HPRD) [PMID 14743216, 35831314]; NFKBIB (IntAct/DIP/BioGRID/HPRD) [PMID 14743216, 35831314]; NFYA (BioGRID) [PMID 35831314]; NFYB (BioGRID) [PMID 35831314]; NFYC (BioGRID) [PMID 35831314]; NME2 (IntAct/BioGRID) [PMID 17353931]; NPM1 (BioGRID) [PMID 35831314]; NR2C2 (BioGRID) [PMID 30463901]; NUDCD1 (IntAct) [PMID 29021621]; NUPR1 (BioGRID) [PMID 32780723]; PARP1 (BioGRID) [PMID 35831314]; PDCD2 (HPRD) [PMID 14743216]; PDRG1 (BioGRID) [PMID 24981860, 35271311]; PFDN2 (BioGRID) [PMID 24981860, 35271311]; PFDN6 (BioGRID) [PMID 35271311]; PHB1 (BioGRID) [PMID 27025967]; PHRF1 (BioGRID) [PMID 32460013]; PIH1D1 (BioGRID) [PMID 24981860, 28515276, 35271311]; PLEKHA4 (BioGRID) [PMID 31091453]; POLR1A (IntAct/BioGRID) [PMID 19214185, 22939629, 24981860, 26344197, 26496610, 35271311 and 2 more]; POLR1B (IntAct/BioGRID/HPRD) [PMID 14743216, 19214185, 24981860, 26344197, 35271311, 35831314]; POLR1C (IntAct/BioGRID) [PMID 19214185, 22939629, 24981860, 26344197, 33558764, 33558766 and 2 more]; POLR1D (IntAct/BioGRID/HPRD) [PMID 14743216, 19214185, 24981860, 26344197, 33558764, 33558766 and 2 more].
POLR2H interacts with POLR1E (IntAct/BioGRID/HPRD) [PMID 14743216, 19214185, 24981860, 35271311, 35831314]; POLR1G (IntAct/BioGRID/HPRD) [PMID 14743216, 19214185, 24981860, 35271311, 35831314]; POLR1H (BioGRID) [PMID 24981860, 26344197, 33961781]; POLR2A (BIND/IntAct/DIP/BioGRID/HPRD) [PMID 9201987, 10567706, 10725406, 17283126, 18562274, 19240132 and 7 more]; POLR2B (BIND/IntAct/DIP/BioGRID/HPRD) [PMID 9201987, 10567706, 10725406, 17643375, 18562274, 24981860 and 5 more]; POLR2C (BIND/IntAct/DIP/BioGRID/HPRD) [PMID 9201987, 10725406, 18562274, 24981860, 26344197, 27193682 and 3 more]; POLR2D (BIND/IntAct/DIP/BioGRID/HPRD) [PMID 10567706, 10725406, 18562274, 24981860, 27193682, 33707221 and 1 more]; POLR2E (BIND/IntAct/DIP/BioGRID/HPRD) [PMID 9201987, 10725406, 18562274, 19214185, 22863883, 24981860 and 7 more]; POLR2F (IntAct/DIP/BioGRID/HPRD) [PMID 10725406, 24981860, 26344197, 26496610, 27193682, 33558764 and 4 more]; POLR2G (BIND/IntAct/DIP/BioGRID/HPRD) [PMID 9201987, 10725406, 24981860, 26496610, 27193682, 28514442 and 4 more]; POLR2I (IntAct/DIP/BioGRID/HPRD) [PMID 10567706, 10725406, 24981860, 26344197, 27193682, 33707221 and 1 more]; POLR2J (IntAct/DIP/BioGRID/HPRD) [PMID 10725406, 17643375, 18562274, 24981860, 27193682, 33707221 and 2 more]; POLR2K (BIND/IntAct/DIP/BioGRID/HPRD) [PMID 9201987, 10725406, 24981860, 26344197, 27193682, 33558764 and 4 more]; POLR2L (BIND/IntAct/DIP/BioGRID/HPRD) [PMID 9201987, 10567706, 10725406, 14743216, 19214185, 24981860 and 7 more]; POLR2M (IntAct/BioGRID) [PMID 24981860, 33961781]; POLR3A (IntAct/BioGRID) [PMID 17283126, 22939629, 24981860, 26344197, 33558764, 33558766 and 1 more]; POLR3B (IntAct/BioGRID) [PMID 22939629, 24981860, 26344197, 33558764, 33558766, 33674783 and 1 more]; POLR3C (IntAct/BioGRID) [PMID 26344197, 33558764, 33558766, 35271311]; POLR3D (IntAct/BioGRID) [PMID 12391170, 22939629, 24981860, 33558764, 33558766, 35271311]; POLR3E (IntAct/BioGRID) [PMID 24981860, 26496610, 33558764, 33558766, 35271311]; POLR3F (IntAct/BioGRID) [PMID 33558764, 33558766, 35271311]; POLR3G (IntAct/BioGRID) [PMID 33558764, 33558766, 35271311]; POLR3GL (BioGRID) [PMID 35271311]; POLR3H (IntAct/BioGRID) [PMID 17643375, 22939629, 24981860, 33558764, 33558766, 33961781 and 1 more]; POLR3K (IntAct/BioGRID) [PMID 24981860, 33558764, 33558766, 33961781, 35271311].
POLR2H interacts with PRKDC (BioGRID) [PMID 35831314]; PRKG1 (IntAct/BioGRID) [PMID 32707033]; PRKN (BioGRID) [PMID 35256949]; PRMT5 (DIP) [PMID 18562274]; PRPF8 (BioGRID) [PMID 28515276]; PSMB9 (BioGRID) [PMID 16957778]; PTEN (BioGRID) [PMID 31685992]; PYHIN1 (BioGRID) [PMID 28077445]; RARA (BioGRID) [PMID 35831314]; RASAL2 (HPRD) [PMID 14743216]; RASSF8 (IntAct/BioGRID) [PMID 26496610]; RECQL4 (BioGRID) [PMID 29229926]; RECQL5 (DIP/BioGRID) [PMID 18562274, 24981860]; REL (BioGRID/HPRD) [PMID 14743216, 35831314]; RELA (BioGRID/HPRD) [PMID 14743216, 35831314]; RNF2 (BioGRID) [PMID 24457600]; RNGTT (BioGRID) [PMID 24981860]; RPAP2 (IntAct/BioGRID) [PMID 17643375, 24981860, 35271311]; RPAP3 (BioGRID) [PMID 24981860, 35271311]; RPRD1A (IntAct/BioGRID) [PMID 24981860]; RPRD1B (IntAct/BioGRID) [PMID 24981860]; RPRD2 (BioGRID) [PMID 24981860]; RUVBL1 (BioGRID) [PMID 35271311]; RUVBL2 (BioGRID) [PMID 17643375, 35271311]; RYBP (IntAct/BioGRID) [PMID 34316702].
POLR2H interacts with SART3 (BioGRID) [PMID 22863883]; SCAF1 (BioGRID) [PMID 24981860]; SCAF4 (BioGRID) [PMID 24981860]; SERPINB8 (BioGRID) [PMID 33961781]; SKP1 (BioGRID/HPRD) [PMID 14743216, 35831314]; SNCA (IntAct/BioGRID) [PMID 26496610]; SNRNP200 (BioGRID) [PMID 22863883]; SOCS2 (BioGRID) [PMID 28883622]; SOCS6 (BioGRID) [PMID 28883622]; SRC (BioGRID) [PMID 16957778]; SSRP1 (IntAct) [PMID 19214185]; STK35 (IntAct/BioGRID) [PMID 32707033]; SUPT16H (IntAct) [PMID 19214185]; SUPT5H (IntAct/DIP/BioGRID) [PMID 18562274, 26344197, 26496610]; SUPT6H (DIP/BioGRID) [PMID 18562274, 35271311]; TAGLN (IntAct) [PMID 32774160]; TBP (IntAct/DIP) [PMID 27193682, 33707221]; TBX5 (BioGRID) [PMID 35182466]; TCEA1 (IntAct/DIP) [PMID 18562274, 27193682]; TDG (BioGRID) [PMID 35831314]; TNIP2 (BioGRID) [PMID 27609421]; TOP1 (BioGRID) [PMID 35831314]; TPT1 (BioGRID) [PMID 28846114]; TRAF6 (IntAct) [PMID 17353931]; TRIM67 (BioGRID) [PMID 36215168].
POLR2H interacts with TRMT1L (BioGRID) [PMID 35271311]; UBE2W (IntAct/DIP/BioGRID) [PMID 25436519]; UNK (BioGRID) [PMID 25737280]; URI1 (BioGRID) [PMID 24981860, 27780869, 35271311]; USP37 (BioGRID) [PMID 26299517]; UVRAG (BioGRID) [PMID 35271311]; UXT (BioGRID) [PMID 24981860, 35271311]; WDR5 (BioGRID) [PMID 33022573]; WDR77 (DIP) [PMID 18562274]; WWP2 (BioGRID) [PMID 31048545]; XRCC5 (BioGRID) [PMID 35831314]; XRCC6 (BioGRID) [PMID 35831314]; ZC3H18 (BioGRID) [PMID 29298432]; ZRANB1 (BioGRID) [PMID 35944360].
POLR2H is affected by magnesium(2+) (IntAct) [PMID 9852112, 14681455, 16769904, 30190596, 33558764, 35133940]; zinc(2+) (IntAct) [PMID 9852112, 14681455, 16769904, 23150253, 30190596, 33558764 and 2 more].
POLR2H is in a complex with BRCA1 (CORUM) [PMID 9159119, 10725406]; CHUK (CORUM) [PMID 14743216]; CRCP (IntAct) [PMID 14681455, 33558764, 35133940]; CTDP1 (CORUM) [PMID 15282305]; CUL1 (CORUM) [PMID 14743216]; ERCC2 (CORUM) [PMID 9159119, 9305922]; ERCC3 (CORUM) [PMID 9159119, 9305922]; FBXW11 (CORUM) [PMID 14743216]; GTF2B (CORUM) [PMID 9159119, 9305922, 15282305]; GTF2E1 (CORUM) [PMID 9159119, 9305922]; GTF2E2 (CORUM) [PMID 9159119, 9305922]; GTF2F1 (CORUM) [PMID 9159119, 9305922, 15282305]; GTF2F2 (CORUM) [PMID 9159119, 9305922, 15282305]; GTF2H1 (CORUM) [PMID 9159119, 9305922]; GTF2H2 (CORUM) [PMID 9159119, 9305922]; GTF2H3 (CORUM) [PMID 9159119, 9305922]; GTF2H4 (CORUM) [PMID 9159119, 9305922]; IKBKB (CORUM) [PMID 14743216]; IKBKG (CORUM) [PMID 14743216]; IQGAP2 (CORUM) [PMID 14743216]; KPNA2 (CORUM) [PMID 14743216]; LRPPRC (CORUM) [PMID 14743216]; MCC (CORUM) [PMID 14743216]; MED21 (CORUM) [PMID 9159119]; MTIF2 (CORUM) [PMID 14743216].
POLR2H is in a complex with NFKB1 (CORUM) [PMID 14743216]; NFKB2 (CORUM) [PMID 14743216]; NFKBIB (CORUM) [PMID 14743216]; PDCD2 (CORUM) [PMID 14743216]; POLR1A (IntAct/CORUM) [PMID 14681455, 14743216, 23150253, 34887565]; POLR1B (IntAct/CORUM) [PMID 14681455, 14743216, 23150253, 34887565]; POLR1C (IntAct) [PMID 14681455, 23150253, 33558764, 34887565, 35133940]; POLR1D (IntAct/CORUM) [PMID 14681455, 14743216, 23150253, 33558764, 34887565, 35133940]; POLR1E (IntAct/CORUM) [PMID 14681455, 14743216, 23150253, 34887565]; POLR1F (IntAct) [PMID 14681455, 23150253, 34887565]; POLR1G (IntAct/CORUM) [PMID 14681455, 14743216, 23150253, 34887565]; POLR1H (IntAct) [PMID 14681455, 23150253, 34887565]; POLR2A (IntAct/CORUM) [PMID 9159119, 9305922, 9852112, 10725406, 14681455, 15282305 and 2 more]; POLR2B (IntAct/CORUM) [PMID 9159119, 9305922, 9852112, 10725406, 14681455, 15282305 and 2 more]; POLR2C (IntAct/CORUM) [PMID 9159119, 9305922, 9852112, 10725406, 14681455, 15282305 and 2 more]; POLR2D (IntAct/CORUM) [PMID 9159119, 9305922, 9852112, 10725406, 14681455, 15282305 and 2 more]; POLR2E (IntAct/CORUM) [PMID 9159119, 9305922, 9852112, 10725406, 14681455, 15282305 and 6 more]; POLR2F (IntAct/CORUM) [PMID 9159119, 9305922, 9852112, 10725406, 14681455, 15282305 and 6 more]; POLR2G (IntAct/CORUM) [PMID 9159119, 9305922, 9852112, 10725406, 14681455, 15282305 and 2 more]; POLR2I (IntAct/CORUM) [PMID 9159119, 9305922, 9852112, 10725406, 14681455, 15282305 and 2 more]; POLR2J (IntAct/CORUM) [PMID 9159119, 9305922, 9852112, 10725406, 14681455, 15282305 and 2 more]; POLR2K (IntAct/CORUM) [PMID 9159119, 9305922, 9852112, 10725406, 14681455, 15282305 and 6 more]; POLR2L (IntAct/CORUM) [PMID 9159119, 9305922, 9852112, 10725406, 14681455, 14743216 and 7 more]; POLR2M (IntAct) [PMID 14681455, 16769904, 30190596]; POLR3A (IntAct) [PMID 14681455, 33558764, 35133940].
POLR2H is in a complex with POLR3B (IntAct) [PMID 14681455, 33558764, 35133940]; POLR3C (IntAct) [PMID 14681455, 33558764, 35133940]; POLR3D (IntAct) [PMID 14681455, 33558764, 35133940]; POLR3E (IntAct) [PMID 14681455, 33558764, 35133940]; POLR3F (IntAct) [PMID 14681455, 33558764, 35133940]; POLR3G (IntAct) [PMID 14681455, 33558764, 35133940]; POLR3GL (IntAct) [PMID 14681455, 33558764, 35133940]; POLR3H (IntAct) [PMID 14681455, 33558764, 35133940]; POLR3K (IntAct) [PMID 14681455, 33558764, 35133940]; RASAL2 (CORUM) [PMID 14743216]; REL (CORUM) [PMID 14743216]; RELA (CORUM) [PMID 14743216]; RPAP1 (CORUM) [PMID 15282305]; SKP1 (CORUM) [PMID 14743216]; TBP (CORUM) [PMID 9159119, 9305922].